TBCEL (Homo sapiens): relations recorded in curated interaction databases

TBCEL interacts with APEX1 (BioGRID) [PMID 28986522]; DCTN1 (IntAct/BioGRID) [PMID 26638075]; LBX1 (IntAct/BioGRID) [PMID 32296183]; LNX1 (IntAct/BioGRID) [PMID 25416956]; MEOX2 (IntAct/BioGRID) [PMID 25416956]; OGT (BioGRID) [PMID 32994395]; OTX2 (IntAct/BioGRID) [PMID 32296183]; PLEKHF2 (IntAct/BioGRID) [PMID 32296183]; PRKN (BioGRID) [PMID 35256949]; RASA3 (BioGRID) [PMID 35831314]; RRAS (BioGRID) [PMID 33961781].